UDP-xylose transmembrane transport (GO:0015790)
Homo sapiens, miEAA, GO Annotations indirect mature

microRNAs (24):
hsa-miR-129-5p hsa-miR-1295b-3p hsa-miR-1304-3p hsa-miR-181a-5p hsa-miR-182-3p hsa-miR-192-5p hsa-miR-215-3p hsa-miR-215-5p hsa-miR-26a-5p hsa-miR-329-3p hsa-miR-362-3p hsa-miR-3664-5p hsa-miR-375-3p hsa-miR-3941 hsa-miR-4639-3p hsa-miR-4796-5p hsa-miR-5007-5p hsa-miR-500b-3p hsa-miR-6773-3p hsa-miR-6794-3p hsa-miR-6844 hsa-miR-6879-3p hsa-miR-744-5p hsa-miR-8055
